GO term: platelet-derived growth factor complex
Species: Macaca mulatta
Database: Gene Ontology annotations
Description: A protein complex consisting of two chains of platelet-derived growth factor (PDGF) subunits. PDGF dimers bind to PDGF receptors in the plasma membrane and induce receptor dimerization and activation. PDGFs are involved in a wide variety of signaling processes. PDGFs are found in all vertebrates where at least 2 different chains (A and B) exist. In human (and other mammals), four types of PDGF chains (A, B, C, and D) are known which form five different dimers (AA, AB, BB, CC and DD).
Identifier: GO:1990265
Parent terms: is a growth factor complex
Aspect: cellular component
Evidence codes: IEA electronic annotation

Genes annotated directly (2):
- PDGFB (platelet derived growth factor subunit B): part of, IEA
- PDGFA (platelet derived growth factor subunit A): part of, IEA
